LINC02165
Homo sapiens, Enrichr library lncHUB lncRNA Co-Expression

Set type: genes whose expression correlates most with the named gene across public RNA-seq samples
Resource: https://amp.pharm.mssm.edu/lnchub/

Genes (100):
- ACSBG2 (acyl-CoA synthetase bubblegum family member 2)
- ACTL7B (actin like 7B)
- ACTL9 (actin like 9)
- ADAM30 (ADAM metallopeptidase domain 30)
- ASB18 (ankyrin repeat and SOCS box containing 18)
- BPIFA3 (BPI fold containing family A member 3)
- C10orf62 (chromosome 10 open reading frame 62)
- C16orf78 (chromosome 16 open reading frame 78)
- C20orf173 (chromosome 20 open reading frame 173)
- CATSPER4 (cation channel sperm associated 4)
- CBLL2 (Cbl proto-oncogene like 2)
- CCT8L2 (chaperonin containing TCP1 subunit 8 like 2)
- CIMIP4 (ciliary microtubule inner protein 4)
- CRX (cone-rod homeobox)
- CRYBB3 (crystallin beta B3)
- CST8 (cystatin 8)
- CYLC2 (cylicin 2)
- DAOA (D-amino acid oxidase activator)
- DEFB105A (defensin beta 105A)
- DEFB116 (defensin beta 116)
- DEFB118 (defensin beta 118)
- DEPDC4 (DEP domain containing 4)
- DKKL1 (dickkopf like acrosomal protein 1)
- EVA1B (eva-1 homolog B)
- EXD1 (exonuclease 3'-5' domain containing 1)
- FAM221B (family with sequence similarity 221 member B)
- FAM47B (family with sequence similarity 47 member B)
- GARIN3 (golgi associated RAB2 interactor family member 3)
- GJD4 (gap junction protein delta 4)
- GLT6D1 (glycosyltransferase 6 domain containing 1)
- GOLGA6A (golgin A6 family member A)
- GOLGA6B (golgin A6 family member B)
- GOLGA6C (golgin A6 family member C)
- GOLGA6D (golgin A6 family member D)
- GOLGA8F (golgin A8 family member F)
- GOLGA8G (golgin A8 family member G)
- GSTT4 (glutathione S-transferase theta 4)
- IQCF3 (IQ motif containing F3)
- IRGC (immunity related GTPase cinema)
- KIF2B (kinesin family member 2B)
- KIR3DX1 (killer cell immunoglobulin like receptor, three Ig domains X1 (pseudogene))
- LYPD4 (LY6/PLAUR domain containing 4)
- MGAT4D (MGAT4 family member D)
- NFILZ (NFIL3 like basic leucine zipper)
- OR10K1 (olfactory receptor family 10 subfamily K member 1)
- OR10K2 (olfactory receptor family 10 subfamily K member 2)
- OR10W1 (olfactory receptor family 10 subfamily W member 1)
- OR12D3 (olfactory receptor family 12 subfamily D member 3)
- OR1A2 (olfactory receptor family 1 subfamily A member 2)
- OR1D5 (olfactory receptor family 1 subfamily D member 5)
- OR2B3 (olfactory receptor family 2 subfamily B member 3)
- OR4C5 (olfactory receptor family 4 subfamily C member 5)
- OR4D11 (olfactory receptor family 4 subfamily D member 11)
- OR4D5 (olfactory receptor family 4 subfamily D member 5)
- OR4D9 (olfactory receptor family 4 subfamily D member 9)
- OR4K2 (olfactory receptor family 4 subfamily K member 2)
- OR51V1 (olfactory receptor family 51 subfamily V member 1)
- OR5A1 (olfactory receptor family 5 subfamily A member 1)
- OR5AC2 (olfactory receptor family 5 subfamily AC member 2)
- OR5AP2 (olfactory receptor family 5 subfamily AP member 2)
- OR5W2 (olfactory receptor family 5 subfamily W member 2)
- OR6C65 (olfactory receptor family 6 subfamily C member 65)
- OR6C75 (olfactory receptor family 6 subfamily C member 75)
- OR6Q1 (olfactory receptor family 6 subfamily Q member 1)
- OR6S1 (olfactory receptor family 6 subfamily S member 1)
- OR8H2 (olfactory receptor family 8 subfamily H member 2)
- OR8K1 (olfactory receptor family 8 subfamily K member 1)
- OR9Q1 (olfactory receptor family 9 subfamily Q member 1)
- PCDHB1 (protocadherin beta 1)
- POM121L12 (POM121 transmembrane nucleoporin like 12)
- PPP3R2 (protein phosphatase 3 regulatory subunit B, beta)
- PRAMEF18 (PRAME family member 18)
- PROP1 (PROP paired-like homeobox 1)
- PRR30 (proline rich 30)
- PRSS37 (serine protease 37)
- SHOX (SHOX homeobox)
- SLC19A4P (solute carrier family 19 member 4, pseudogene)
- SLC35G3 (solute carrier family 35 member G3)
- SLC35G4 (solute carrier family 35 member G4)
- SLC35G5 (solute carrier family 35 member G5)
- SLC36A3 (solute carrier family 36 member 3)
- SPATA3 (spermatogenesis associated 3)
- SREK1IP1 (SREK1 interacting protein 1)
- SUN5 (Sad1 and UNC84 domain containing 5)
- TAAR5 (trace amine associated receptor 5)
- TAS2R39 (taste 2 receptor member 39)
- TERB1 (telomere repeat binding bouquet formation protein 1)
- TEX38 (testis expressed 38)
- TEX44 (testis expressed 44)
- TEX50 (testis expressed 50)
- TEX51 (testis expressed 51)
- TEX54 (testis expressed 54)
- TMEM225 (transmembrane protein 225)
- TMPRSS12 (transmembrane serine protease 12)
- TNP2 (transition protein 2)
- TRIM75 (tripartite motif containing 75)
- TSSK1B (testis specific serine kinase 1B)
- ZCCHC13 (zinc finger CCHC-type containing 13)
- ZIM3 (zinc finger imprinted 3)
- ZNRF4 (zinc and ring finger 4)
